perichondral bone
Danio rerio, ZFIN single-gene phenotypes, by affected structure or process

Replacement bone that forms within the connective tissue surrounding cartilage.

Identifier: ZFA:0001630
Synonyms: perichondral bones
Parent terms: is a anatomical entity; is a chondral bone
Aspect: zebrafish anatomy

Genes whose perturbation gives this phenotype (4):
- fam20b (FAM20B glycosaminoglycan xylosylkinase): (hyperplastic) fam20b<b1127/b1127> (AB) ZDB-PUB-110914-16; (has extra parts of type osteoblast) fam20b<b1127/b1127> (AB) ZDB-PUB-110914-16; (has extra parts of type osteoblast) fam20b<b1125/b1125> (AB) ZDB-PUB-110914-16
- uxs1 (UDP-glucuronate decarboxylase 1): (aplastic) uxs1<w60/w60> ZDB-PUB-110914-16
- wls (Wnt ligand secretion mediator): (absent) wls<c186/c186>; ir937Tg ZDB-PUB-161203-3
- xylt1 (xylosyltransferase I): (hyperplastic) xylt1<b1128/b1128> (AB) ZDB-PUB-110914-16; (has extra parts of type osteoblast) xylt1<b1128/b1128> (AB) ZDB-PUB-110914-16; (has extra parts of type osteoblast) xylt1<b1189/b1189> (AB) ZDB-PUB-110914-16
